# ZNF213 (zinc finger protein 213)

Organism: Homo sapiens
Source: TFLink, small- and large-scale evidence

Targets (513):
AASS ABTB1 ACAP3 ACER3 ADA ADAP2 ADO ADPGK ADPRS AGBL5 AGMAT AGPAT3 AKIRIN2 ANGEL1 ANGPTL6 ANKRD10 ANKRD13A ANKRD17 ANKRD37 ANKRD54 AP3D1 APP ARHGAP24 ARHGEF2 ARHGEF3
ARID1A ARL1 ARL15 ARMC8 ASH2L ATAD3A ATF7IP ATG13 AURKAIP1 AURKB B4GAT1 BACE2 BAZ1B BCL11B BOLA3 BPNT1 BRF2 BRPF1 BRWD1 C1orf87 C3orf52 C6orf52 CACYBP CALM1 CALM2
CALM3 CAPS2 CBLL1 CBX4 CCDC122 CCDC127 CCDC169 CCDC77 CCNI CCNL1 CD160 CDC25C CDC34 CDCA2 CDIP1 CDK4 CELSR3 CEP76 CEP95 CFAP119 CFAP221 CHD3 CHPT1 CHST11 CILK1
CLCC1 CLTC CNKSR3 CNOT1 COMTD1 COPS3 COQ3 CPEB3 CPEB4 CRYM CSNK1D CSNK1E CSNK2A2 CUL4A CWC25 CXCL16 CYP2S1 DCAF5 DCLK1 DCP1A DCP2 DDB2 DDX5 DDX55 DISP3
DLL1 DMAP1 DNAAF19 DNAJB12 DNAJC3 DPH7 DPP9 DRC2 DRG2 DSC3 DTL DUS1L EARS2 EBF3 EFCAB7 EFTUD2 EGLN2 EGR3 EIF2D EIF3F ELP3 EMX2 ENAH ENOX1 ENPP3
ERI2 ESF1 ESYT1 ETV2 EVA1C EXOG EXOSC2 EXTL3 FADS2 FAM117B FAM120A FAM120AOS FAM120B FAM133B FAM149A FAM187A FAM53C FAM76A FANCD2 FASTK FBXL15 FBXL17 FBXO36 FCGRT FCHO2
FES FLNA FOXA3 FRA10AC1 FRMD4B FRMD7 GABBR1 GADD45B GALNTL5 GANC GARNL3 GARS1 GAS2L3 GBA1 GDI2 GFI1B GFOD2 GGA1 GINS4 GIT2 GLG1 GLOD4 GLYR1 GMFB GNA13
GNB2 GOLM2 GPAT3 GPN2 GPR21 GPS2 GRHL3 GRN GSE1 GSTCD H1-0 H4C1 HAPLN2 HARBI1 HEBP2 HEXA HEXIM1 HMGA1 HOXB3 HOXB6 HOXB9 HPS1 HSPA4L ILF2 INO80
INTS12 INTS14 INTS7 IQGAP2 IRF9 ISLR2 ITFG1 ITFG2 ITGB3BP IZUMO4 KAT8 KBTBD11 KBTBD4 KCTD13 KCTD21 KCTD9 KDM1A KDM4B KDM5A KIAA0825 KIRREL1 KITLG KLHDC8B KLHDC9 KMT2D
KNSTRN KRT8 KXD1 LAMP1 LASP1 LIPA LOC400499 LRP2BP LRP6 LRRC24 LRRC8B LRSAM1 LUC7L LUZP1 MAML3 MAP3K5 MAP3K7 MARCHF5 MARK1 MBTD1 MED15 MED19 MED21 MED23 MED30
MEPCE METTL13 MFSD11 MIDEAS MNT MOB3A MORF4L1 MRM3 MRPL32 MRPL39 MRPS15 MRRF MTARC1 MTF2 MTFMT MTMR8 MTO1 MYNN N4BP2 NAA20 NATD1 NBN NBPF11 NBPF14 NCAM1
NCKAP1L NDC1 NDUFAF1 NDUFAF5 NDUFS3 NEURL1B NFE2L2 NFKB1 NICN1 NKAPD1 NKIRAS1 NLE1 NOL6 NOP16 NOTCH2NLA NPAS3 NR2C2 NRN1 NSL1 NUCKS1 NUF2 NXN OTULIN PAFAH2 PAK1IP1
PAMR1 PAPOLA PCID2 PDE12 PDE4A PDE4D PDIA4 PDK4 PDP1 PDZD9 PHKB PI4KA PIH1D2 PITPNA PLA2G15 PLEKHG2 PMM1 PPIL4 PPM1N PRDX2 PRICKLE1 PRKAA1 PRKAR1A PRNP PRPF31
PRSS27 PSD PSMA2 PSMC3 PSMG2 PTPA PTPN13 PTPRO PUSL1 PYGO2 QKI QSER1 R3HCC1 RAB33B RAB39A RABGAP1 RAG1 RANBP9 RBBP5 RBM18 RBM34 RBSN RCAN1 RCOR1 REXO4
REXO5 RFC1 RFTN1 RFX1 RGS5 RHOA RIGI RND1 RNF185 RNF24 RNF40 RP2 RPA3 RPL12 RPL15 RPL27 RPL28 RPL36 RPS15 RPS27 RPS29 RPS6KA2 RTN2 RTN3 SACM1L
SAE1 SAMD11 SAV1 SBF2 SBNO1 SCN4B SDC4 SEC22A SEMA6A SENP2 SEPTIN9 SFSWAP SGMS1 SGSM1 SH2B3 SH2D3C SH3PXD2B SIN3B SLC11A2 SLC24A1 SLC25A51 SLC35F2 SLC39A3 SLC71A3P SLFN12
SMAD7 SMARCD2 SMARCE1 SMG7 SNAP29 SNRNP70 SOCS2 SOHLH2 SORBS1 SPAG7 SPATS2L SPEF2 SPMIP8 SPTY2D1 SREK1 SRPK2 SRRM2 SRSF2 SS18 SSBP1 SSBP2 STN1 STX4 SYCE1L SYMPK
SYVN1 TAB2 TAP2 TATDN3 TBPL1 TCTA TEFM TESC TFPT TGFB1 TGS1 TIGAR TIMELESS TLE6 TLL1 TM7SF3 TM9SF1 TMEM141 TMEM248 TMEM68 TMEM86A TMEM87A TMOD1 TMX2 TNFRSF12A
TOB2 TOP3B TOR1A TP73 TPT1 TRAF6 TRIM13 TRIM15 TRIM26 TRIM59 TRIP12 TRMT1 TRMT2B TSC1 TSEN15 TSFM TTC1 TTLL13 UBE3D UBFD1 UBN1 UBQLN2 UCK2 UFC1 UMAD1
USP30 USP35 USP47 VCAN VPS51 WARS2 WDFY3 WDR11 WDR24 WEE1 WLS WNT10B WNT8A XTBD1 XXYLT1 YOD1 YTHDF2 ZBTB24 ZBTB40 ZBTB45 ZC3H10 ZC3H4 ZC3H6 ZCWPW1 ZDHHC5
ZEB2 ZFAND5 ZMYM4 ZMYND15 ZNF212 ZNF3 ZNF518B ZNF607 ZNF629 ZNF747 ZNF839 ZNF92 ZYX
